Gene list: tubulin binding (GO:0015631)
Species: Caenorhabditis elegans
Database: WormEnrichr library GO Molecular Function GeneRIF Predicted zscore
Set type: genes predicted for the term from their co-expression with genes already linked to it

Genes (200):
adr-1, ani-1, anoh-2, apc-1, apc-17, apr-1, aspm-1, athp-2, atl-1, atm-1, attf-3, B0511.12, bath-34, baz-2, bltp-2, bmk-1, brf-1, btf-1, bug-1, C03E10.3, C18H2.2, C32D5.10, cam-1, cbp-1, cdc-5L,
cdh-4, cec-6, ceh-44, cfp-1, cha-1, cip-2A, citk-1, citk-2, cku-70, cla-1, cls-3, coh-1, cpsf-1, cyk-3, daf-15, daf-37, dcaf-1, dcr-1, depd-5, dgk-3, dgk-4, dpy-21, dpy-28, drh-3, ecps-1,
emb-5, eri-1, etc-1, evl-14, F09E5.10, F12F6.1, F25G6.1, F54B3.1, F54G2.1, fcd-2, fmi-1, fnci-1, gcn-2, gex-3, gon-4, gsox-1, hcp-1, hcp-6, hecd-1, him-1, him-17, hira-1, hrpk-2, hsr-9, icp-1,
isw-1, jip-1, jnk-1, K06B9.4, K09E9.3, let-363, let-765, lex-1, lin-13, lin-35, lin-49, lin-5, lrk-1, lst-6, magi-1, magu-1, mapk-15, mel-28, mes-3, mes-4, met-2, mig-38, mog-1, mrck-1, mtk-1,
mtr-4, nca-2, nfi-1, nlr-1, nmy-2, npp-10, npp-15, npp-21, npp-3, npp-6, nrx-1, nsf-1, osm-1, osm-3, phf-10, phka-1, pik-1, pmr-1, pole-1, pqe-1, pqn-65, prp-8, ptp-3, qui-1, R10F2.5,
R11D1.1, rad-50, rad-54.L2, rbc-2, rbr-2, rcq-5, rgr-1, rig-4, rod-1, rpb-2, rpi-2, rrf-3, sax-2, sax-7, scc-1, scc-2, scc-3, sdc-1, sdc-3, sel-2, set-16, sftb-1, sin-3, smc-3, smc-4,
smg-3, smk-1, snn-1, snpc-4, snx-27, soap-1, spc-1, spr-5, spt-5, srgp-1, ssl-1, swsn-4, syf-3, T04C9.1, T16G12.6, T24B8.7, taf-1, tbc-8, teg-4, ten-1, tftc-3, thoc-2, tim-1, toe-1, top-2,
tra-2, trk-1, trpp-9, trr-1, ubq-1, ubr-4, ubr-5, unc-119, unc-2, unc-26, unc-31, unc-40, unc-71, unc-73, unc-79, utp-20, vab-1, vps-50, W05H9.2, wdfy-3, Y106G6G.2, Y38C1BA.1, Y79H2A.4, ythc-2, ZK1307.7
